Organism: Homo sapiens
Source: ChEA3 tissue library, ovary
Content: genes co-expressed with the factor in samples of this tissue

Co-expressed genes (300):
ZNF329, CALM2P3, RP11-88E18.1, CLK2P1, USP8, AC108925.1, ZNF169, TMEM234, AC017081.1, AC017081.3, ZACN, RP11-583F2.1, DSC2, ZNF286B, MTND4P14, TRPM4, RP11-192M23.1, LLNLF-187D8.1, RP3-406A7.5, POGLUT2P1, KCNIP2, DRC1, FAM161B, AKTIP, MARCKSL1P2,
HTRA4, RP3-468K18.7, KCTD18, ADGRD2, RP11-589F4.2, TEX13A, KB-1980E6.2, KCTD6, NDUFAF7, ARHGAP42P4, CCDC90B, RP11-295P9.13, PTMAP3, RAC1P1, CCDC27, CH17-39B16.5, TCTN1, MTND1P10, AC004158.1, RP11-216N14.7, UBE2Q2P16, DPY19L1P1, CFAP263, RP11-66N5.2, EIF4A2P1,
CDRT15P5, RP11-578F21.4, PRPF38AP2, GYG2P1, CTD-3107M8.1, ZNF230, RP11-360K13.2, RP3-476K8.4, MARK2P13, RP11-728L1.1, HMGB1P1, RP11-286B5.1, FNTAP1, RP11-618I10.2, RP11-629O19.1, RP11-795F19.5, RP3-407E4.4, CRYZP2, TMIGD2, MS4A6E, RP11-123K3.4, HNRNPA1P17, RP11-621H8.2, ZNF611, C12orf60,
RP11-606M12.1, AC005102.1, CCL17, FARP2, RPS20P4, NFYAP1, P2RX4, SLC47A1P1, GUSBP5, IQCF2, LIAS, RPL32P3, RP11-317B17.4, RP3-509I19.1, AC073333.1, AC016561.1, IFT38, POM121L4P, SLC18A1, DNAJC17, ETFB, MTCO1P28, TCEA1P4, SLX4IP, RP11-1134I14.2,
RP11-254B13.4, CDKAL1, ZNF480, RP3-525L6.2, MRRFP1, NRBF2P4, DZANK1, SPATA31G1, DYDC2, AC002075.3, CSTPP1, RP1-274L7.4, OSTCP5, KRT18P60, NT5C3AP1, SRP72P2, RNF222, CTD-2228K2.1, TVP23A, CTD-3105H18.18, ACTR10, TTC1, TRIM31, OR2W5, AC005822.1,
TSNAXIP1, ACKR2, LEP, RP11-62C3.8, BCORP1, RP11-8H2.1, UPF3AP2, SLC17A8, HNRNPUP1, RP1-217P22.2, CAP1P2, RPL7P52, AC005251.3, EEF1DP7, PRELID2, NICN1, KRTAP5-11, HMGB3P4, WDR27, OR7E163P, RP11-244F12.1, HTATSF1P1, RARS2, RPS7P8, AC006014.7,
ESRRAP1, RP11-62E14.2, CCDC28A, MED28P7, IQSEC2, RP11-709A23.2, RP11-214K3.5, PPIG, RP11-337A23.5, COL28A1, PRLHR, GLUD1P2, AK2P2, ZNF619, RP3-514P16.1, MORN2, RPL23AP74, TBCAP1, ATP6AP1L, CCT3, RP11-536P16.5, RP11-673D15.9, RP11-556O9.4, DNAJC24, RP11-24B13.2,
TNFAIP8, AC013470.8, SNRNP27, RPS7P7, RP11-598D12.1, RP4-635A23.4, RP11-47F1.1, NUP88, IQCH, ACAD8, MRPL50, ALG14, IAPP, RP11-628J14.1, RP11-411B10.4, AP4S1, DBNDD2, STX6, SNX18P2, RP11-510I21.1, CCR4, IQCB1, CTA-963H5.5, RAB33B, VDAC1P1,
NENFP1, RRN3P3, RP11-249L12.1, SYNDIG1L, HSP90AB7P, LRRC34P1, RP11-671E7.1, CFAP96, MTCO3P31, RP11-986E7.2, STARP1, CEACAMP6, SETD6, AC016142.1, AC104981.1, AL133335.1, IFT80, AC006033.22, HEPACAM2, PMM2, DRC3, AL136097.1, KCTD16, MAP7, AC004813.1,
RP11-184I16.3, KRTAP21-4P, ALG1L8P, GRIK1, KRTAP5-1, HNRNPKP5, RPS27P25, RPL7P54, RP11-535M15.2, CCDC42, TBC1D3JP, LIPH, RP11-47I22.4, RP11-409K15.1, RP11-792A8.1, MESTP3, IMMTP1, HNRNPCP1, KLHL38, PRSS41, GAPDHP32, MTCO3P21, USP30, RP1-224A6.8, RP11-3D23.1,
THAP6, TXK, RP11-106E7.1, LRRC37A, CNOT10, RP11-82O19.2, RP11-436M15.1, TCP11L1, FANK1, MTCO1P22, SLC28A2, TSLIG2, RP11-524L6.2, H3C9P, RP11-749H20.3, RP11-680E19.1, RP11-15G8.1, RP11-420K14.6, RPEP3, GTF2IP8, PLCD4, RP11-622C24.1, LIPT1P1, GAPDHP15, HSP90AA4P,
GLB1L3, KRT24, DBF4P1, APOBEC2, SVBP, IMP3P2, AS3MT, AC006195.2, ENPP7P8, ZNF19, RNF20, HLA-J, BRI3BPP1, VPS26BP1, AP3B2, EXOC8, WHAMMP2, LUZP2, ADAD2, LRRC19, ANXA13, AC092641.2, IPO7P1, HSPB2-C11orf52, UPF2

Transcription factor: ZNF487 (zinc finger protein 487)
